Organism: Mus musculus
Source: Mouse Genome Informatics, Mammalian Phenotype annotations of single-gene genotypes

Genes whose perturbation gives this phenotype (85):
- Adgb (androglobin): Adgb<tm1d(KOMP)Wtsi>/Adgb<tm1d(KOMP)Wtsi> PMID:35700329
- Agbl5 (ATP/GTP binding protein-like 5): Agbl5<tm1.2Ics>/Agbl5<tm1.2Ics> PMID:30635446
- Agfg1 (ArfGAP with FG repeats 1): Agfg1<tm1Jvd>/Agfg1<tm1Jvd> PMID:14724135
- Arl2bp (ADP-ribosylation factor-like 2 binding protein): Arl2bp<em1Visu>/Arl2bp<em1Visu> PMID:31425546
- Bbof1 (basal body orientation factor 1): Bbof1<em1Liwe>/Bbof1<em1Liwe> PMID:37494937
- Bbs7 (Bardet-Biedl syndrome 7): Bbs7<tm1Vcs>/Bbs7<tm1Vcs> PMID:23572516
- Cabyr (calcium binding tyrosine phosphorylation regulated): Cabyr<em1Osb>/Cabyr<em1Osb> PMID:27802166
- Ccdc146 (coiled-coil domain containing 146): Ccdc146<em1Cya>/Ccdc146<em1Cya> PMID:38038747
- Ccdc159 (coiled-coil domain containing 159): Ccdc159<em1Yingz>/Ccdc159<em1Yingz> PMID:38236177
- Ccdc181 (coiled-coil domain containing 181): Ccdc181<em1Qsh>/Ccdc181<em1Qsh> PMID:39245650
- Ccdc183 (coiled-coil domain containing 183): Ccdc183<em1Osb>/Ccdc183<em1Osb> PMID:37882665
- Ccdc34 (coiled-coil domain containing 34): Ccdc34<em1Fzg>/Ccdc34<em1Fzg> PMID:34348960
- Ccdc38 (coiled-coil domain containing 38): Ccdc38<em1Cya>/Ccdc38<em1Cya> PMID:35587122
- Ccdc42 (coiled-coil domain containing 42): Ccdc42<tm1(KOMP)Vlcg>/Ccdc42<tm1(KOMP)Vlcg> PMID:26945718
- Cep128 (centrosomal protein 128): Cep128<em1Fzh>/Cep128<em1Fzh> PMID:35296684; Cep128<em2Fzh>/Cep128<em2Fzh> PMID:35296684; Cep128<em3Fzh>/Cep128<em3Fzh> PMID:35296684
- Cep131 (centrosomal protein 131): Cep131<Gt(CC0635)Wtsi>/Cep131<Gt(CC0635)Wtsi> PMID:24415959
- Cep72 (centrosomal protein 72): Cep72<em1Lmgg>/Cep72<em1Lmgg> PMID:36277211
- Cep78 (centrosomal protein 78): Cep78<em2Gpt>/Cep78<em2Gpt> PMID:36206347; Cep78<em1Xjg>/Cep78<em1Xjg> PMID:36756949
- Cetn1 (centrin 1): Cetn1<tm1.1Wbae>/Cetn1<tm1.1Wbae> PMID:23641067
- Cfap119 (cilia and flagella associated protein 119): Cfap119<em1Gaof>/Cfap119<em1Gaof> PMID:37601242
- Cfap206 (cilia and flagella associated protein 206): Cfap206<em1Yxc>/Cfap206<em1Yxc> PMID:34255152
- Cfap43 (cilia and flagella associated protein 43): Cfap43<em1Pfr>/Cfap43<em1Pfr> PMID:29449551; Cfap43<em1Fzh>/Cfap43<em1Fzh> PMID:28552195; Cfap43<em2Fzh>/Cfap43<em2Fzh> PMID:28552195
- Cfap44 (cilia and flagella associated protein 44): Cfap44<em1Pfr>/Cfap44<em1Pfr> PMID:29449551; Cfap44<em1Fzh>/Cfap44<em1Fzh> PMID:28552195
- Cfap53 (cilia and flagella associated protein 53): Cfap53<em1Cya>/Cfap53<em1Cya> PMID:34124066
- Cfap54 (cilia and flagella associated protein 54): Cfap54<Gt(IST10309B2)Tigm>/Cfap54<Gt(IST10309B2)Tigm> PMID:26224312
- Cfap57 (cilia and flagella associated protein 57): Cfap57<em1Qsh>/Cfap57<em1Qsh> PMID:36752199
- Cfap61 (cilia and flagella associated protein 61): Cfap61<em1Mngx>/Cfap61<em1Mngx> PMID:34792097; Cfap61<em1Yqt>/Cfap61<em1Yqt> PMID:35387802
- Cfap65 (cilia and flagella associated protein 65): Cfap65<em1Fzh>/Cfap65<em1Fzh> PMID:31501240; Cfap65<em1Yqt>/Cfap65<em1Yqt> PMID:34231842
- Cfap69 (cilia and flagella associated protein 69): Cfap69<em1Fzh>/Cfap69<em1Fzh> PMID:30415212; Cfap69<tm1b(KOMP)Wtsi>/Cfap69<tm1b(KOMP)Wtsi> PMID:29606301
- Cfap70 (cilia and flagella associated protein 70): Cfap70<em1Chnsr>/Cfap70<em1Chnsr> PMID:37352829; Cfap70<em2Chnsr>/Cfap70<em2Chnsr> PMID:37352829
- Cfap97d1 (CFAP97 domain containing 1): Cfap97d1<em1Osb>/Cfap97d1<em1Osb> PMID:32785227
- Dnaaf6rt (dynein axonemal assembly factor 6, retrotransposed): Dnaaf6rt<tm1.2Hmd>/Dnaaf6rt<tm1.2Hmd> PMID:24421334
- Dnah17 (dynein, axonemal, heavy chain 17): Dnah17<em1Qsh>/Dnah17<em1Qsh> PMID:31658987; Dnah17<em2Qsh>/Dnah17<em2Qsh> PMID:31658987
- Dnah2 (dynein, axonemal, heavy chain 2): Dnah2<em1(IMPC)Tcp>/Dnah2<em1(IMPC)Tcp> PMID:33968937
- Dnah8 (dynein, axonemal, heavy chain 8): Dnah8<em1Osb>/Dnah8<em1Osb> PMID:32619401
- Drc1 (dynein regulatory complex subunit 1): Drc1<em2Mngx>/Drc1<em2Mngx> PMID:34169321; Drc1<em3Mngx>/Drc1<em3Mngx> PMID:34169321
- Drc7 (dynein regulatory complex subunit 7): Drc7<tm1.1Osb>/Drc7<tm1.1Osb> PMID:31961863
- Dynlt2b (dynein light chain Tctex-type 2B): Dynlt2b<em1Ktmr>/Dynlt2b<em1Ktmr> PMID:39827215
- Eno4 (enolase 4): Eno4<Gt(RRF299)Byg>/Eno4<Gt(RRF299)Byg> PMID:23446454
- Fam50b (family with sequence similarity 50, member B): Fam50b<em1Zfhu>/Fam50b<em1Zfhu> PMID:40009443
- Fbxo24 (F-box protein 24): Fbxo24<em1Syu>/Fbxo24<em1Syu> PMID:38470475
- Fshr (follicle stimulating hormone receptor): Fshr<tm1Saco>/Fshr<tm1Saco> PMID:15973687
- Hoatz (HOATZ cilia and flagella associated protein): Hoatz<em1Seta>/Hoatz<em1Seta> PMID:32248064
- Iqcg (IQ motif containing G): Iqcg<tm1a(EUCOMM)Wtsi>/Iqcg<tm1a(EUCOMM)Wtsi> PMID:24849454
- Katnal2 (katanin p60 subunit A-like 2): Katnal2<m1Anu>/Katnal2<m1Anu> PMID:29136647
- Katnb1 (katanin p80 (WD40-containing) subunit B 1): Katnb1<taily>/Katnb1<taily> PMID:22654669
- Kpna4 (karyopherin subunit alpha 4): Kpna4<tm1Maoka>/Kpna4<tm1Maoka> PMID:33058343
- Lrguk (leucine-rich repeats and guanylate kinase domain containing): Lrguk<Kaos>/Lrguk<Kaos> PMID:25781171
- Lrrc23 (leucine rich repeat containing 23): Lrrc23<em1Mngx>/Lrrc23<em1Mngx> PMID:34585727
- Lrrc46 (leucine rich repeat containing 46): Lrrc46<em1Cya>/Lrrc46<em1Cya> PMID:35955660
- Meig1 (meiosis expressed gene 1): Meig1<tm1.2Zzha>/Meig1<tm1.2Zzha> PMID:19805151
- Mkrn2 (makorin, ring finger protein, 2): Mkrn2<tm1.1Bhj>/Mkrn2<tm1.1Bhj> PMID:28008940
- Mns1 (meiosis-specific nuclear structural protein 1): Mns1<tm1Jw>/Mns1<tm1Jw> PMID:22396656
- Neurl1a (neuralized E3 ubiquitin protein ligase 1A): Neurl1a<tm1Led>/Neurl1a<tm1Led> PMID:11585928
- Odf2 (outer dense fiber of sperm tails 2): Odf2<Gt(XL169)Byg>/Odf2<+> PMID:20550699
- Pdcl2 (phosducin-like 2): Pdcl2<em1Ncvc>/Pdcl2<em1Ncvc> PMID:36278277
- Pla2g3 (phospholipase A2, group III): Pla2g3<tm1Murm>/Pla2g3<tm1Murm> PMID:20424323
- Pmfbp1 (polyamine modulated factor 1 binding protein 1): Pmfbp1<em1Wli>/Pmfbp1<em1Wli> PMID:30032984; Pmfbp1<em#Jfw>/Pmfbp1<em#Jfw> PMID:30298696
- Prss50 (serine protease 50): Prss50<em1Cajj>/Prss50<em1Cajj> PMID:33913480
- Prss55 (serine protease 55): Prss55<em1Huizh>/Prss55<em1Huizh> PMID:33417308
- Qrich2 (glutamine rich 2): Qrich2<em1Xdz>/Qrich2<em1Xdz> PMID:30683861
- Rfx2 (regulatory factor X, 2 (influences HLA class II expression)): Rfx2<tm1.1Wrth>/Rfx2<tm1.1Wrth> PMID:26162102; Rfx2<tm1.2Wrth>/Rfx2<tm1.2Wrth> PMID:26162102; Rfx2<tm1Hncs>/Rfx2<tm1Hncs> PMID:26853561
- Rpl39l (ribosomal protein L39-like): Rpl39l<em1Hqi>/Rpl39l<em1Hqi> PMID:34825148
- Rsph6a (radial spoke head 6 homolog A (Chlamydomonas)): Rsph6a<em1Osb>/Rsph6a<em1Osb> PMID:30185526
- Spag16 (sperm associated antigen 16): Spag16<tm1Jfs>/Spag16<+> PMID:15328412
- Spag17 (sperm associated antigen 17): Spag17<tm1b(KOMP)Wtsi>/Spag17<tm1b(KOMP)Wtsi> PMID:29690537
- Spag6l (sperm associated antigen 6-like): Spag6l<tm1Jfs>/Spag6l<tm1Jfs> PMID:12167721
- Spef2 (sperm flagellar 2): Spef2<bgh>/Spef2<bgh> PMID:21715716
- Spmap2 (sperm microtubule associated protein 2): Spmap2<Tg(PDE5A)1Ynk>/Spmap2<Tg(PDE5A)1Ynk> PMID:10747865
- Styxl1 (serine/threonine/tyrosine interacting-like 1): Styxl1<em1Xjg>/Styxl1<em1Xjg> PMID:38168070
- Sun5 (Sad1 and UNC84 domain containing 5): Sun5<em1Wli>/Sun5<em1Wli> PMID:28945193
- Tbc1d21 (TBC1 domain family, member 21): Tbc1d21<tm1.1Yhln>/Tbc1d21<tm1.1Yhln> PMID:32976492
- Tekt2 (tektin 2): Tekt2<Gt(OST12401)Lex>/Tekt2<Gt(OST12401)Lex> PMID:15340058
- Tex44 (testis expressed 44): Tex44<em1Sbbx>/Tex44<em1Sbbx> PMID:38750428
- Tmem232 (transmembrane protein 232): Tmem232<em1Shliu>/Tmem232<em1Shliu> PMID:37371084
- Tnp2 (transition protein 2): Tnp2<tm1Mzh>/Tnp2<tm1Mzh> PMID:11585907
- Tpgs1 (tubulin polyglutamylase complex subunit 1): Tpgs1<Gt(ROSA22)Sor>/Tpgs1<Gt(ROSA22)Sor> PMID:12242242
- Tssk3 (testis-specific serine kinase 3): Tssk3<em1Amsa>/Tssk3<em1Amsa> PMID:34623009
- Tssk4 (testis-specific serine kinase 4): Tssk4<tm1.1Lgyu>/Tssk4<tm1.1Lgyu> PMID:25361759
- Ttc21a (tetratricopeptide repeat domain 21A): Ttc21a<em1Fzh>/Ttc21a<em1Fzh> PMID:30929735
- Ttll5 (tubulin tyrosine ligase-like family, member 5): Ttll5<tm1.1N>/Ttll5<tm1.1N> PMID:23558686
- Ttll9 (tubulin tyrosine ligase-like family, member 9): Ttll9<tm1Seto>/Ttll9<tm1Seto> PMID:27257088
- Tulp2 (TUB like protein 2): Tulp2<em1Huizh>/Tulp2<em1Huizh> PMID:33763418; Tulp2<em1Zfhu>/Tulp2<em1Zfhu> PMID:40009443
- Tysnd1 (trypsin domain containing 1): Tysnd1<tm1.1Arte>/Tysnd1<tm1.1Arte> PMID:23459139
- Vdac3 (voltage-dependent anion channel 3): Vdac3<tm1Wjc>/Vdac3<tm1Wjc> PMID:11507092

Further genes annotated to more specific terms (2):
- Armc2 (armadillo repeat containing 2)
- Poc1b (POC1 centriolar protein B)

Phenotype: abnormal sperm axoneme morphology
any structural anomaly of the central core of the sperm flagellum, composed of a ring of 9 outer microtubule doublets surrounding a central pair; inner and outer dynein arms project from each of the outer 9 doublets, and these arms are responsible for generating the motive force of the flagellum; in addition, 9 radial spokes, each of which originates from 1 of the 9 outer microtubular doublet pairs, project inward toward the central pair in a helical fashion
Identifier: MP:0009838
Synonyms: abnormal flagellar axoneme
Parent terms: is a abnormal sperm flagellum morphology
Child terms with annotated genes: absent sperm axonemal central pair (15); abnormal sperm radial spoke morphology (6)
